Organism: Homo sapiens
Source: miEAA, NPInter mature

microRNAs (64):
hsa-miR-92a-1-5p hsa-miR-548w hsa-miR-105-3p hsa-miR-548f-3p hsa-miR-181b-5p hsa-miR-30b-3p hsa-miR-132-3p hsa-miR-181d-5p hsa-miR-548e-3p hsa-miR-128-3p hsa-miR-892a hsa-miR-216a-3p hsa-miR-520g-3p hsa-miR-4328 hsa-miR-25-3p hsa-miR-206 hsa-miR-30d-3p hsa-miR-4318 hsa-miR-491-3p hsa-miR-4323 hsa-miR-513a-3p hsa-miR-302c-3p hsa-miR-10b-3p hsa-miR-217-5p hsa-miR-514b-3p
hsa-miR-466 hsa-miR-1243 hsa-miR-30c-1-3p hsa-miR-494-3p hsa-miR-548x-3p hsa-miR-32-3p hsa-miR-504-5p hsa-miR-935 hsa-miR-1-3p hsa-miR-30a-3p hsa-miR-27a-3p hsa-miR-559 hsa-miR-1257 hsa-miR-512-3p hsa-miR-1283 hsa-miR-890 hsa-miR-3171 hsa-miR-1252-5p hsa-miR-554 hsa-miR-628-3p hsa-miR-489-3p hsa-miR-10a-3p hsa-miR-363-3p hsa-miR-548a-3p hsa-miR-30e-3p
hsa-miR-212-3p hsa-miR-499a-3p hsa-miR-196a-3p hsa-miR-27b-3p hsa-miR-367-3p hsa-miR-412-3p hsa-miR-1200 hsa-miR-570-3p hsa-miR-137-3p hsa-miR-92b-3p hsa-miR-3681-3p hsa-miR-492 hsa-miR-613 hsa-miR-514a-3p

microRNA set: H3F3C
